positive regulation of hormone secretion
Homo sapiens, Harmonizome dataset GO Biological Process Annotations 2025

Any process that activates or increases the frequency, rate or extent of the regulated release of a hormone from a cell. (Gene Ontology, GO_0046887)

Link: http://amigo.geneontology.org/amigo/term/GO:0046887
Set type: biological process
Association: gene-biological process associations from curated gene annotations
Measurement: association by literature curation

Genes (20):
C1QTNF3 EDN1 EDN3 FGA FGB FGG GPNMB HCAR2 HFE ILDR1 INS PLA2G3 PPARG RASL10B SNX4 SOX11 TFR2 UCMA VAMP7 VAMP8
